Organism: Homo sapiens
Source: Rat Genome Database disease ontology annotations
Evidence codes: IAGP association of genotype and phenotype

Genes annotated directly (8):
- MDM2 (MDM2 proto-oncogene): susceptibility, IAGP PMID:21706156
- MBL2 (mannose binding lectin 2): disease progression, IAGP PMID:24453114 | susceptibility, IAGP PMID:20930093; IAGP PMID:24819208
- FCGR3A (Fc gamma receptor IIIa): treatment, IAGP PMID:27282998
- ACE (angiotensin I converting enzyme): IAGP PMID:24819208 | severity, IAGP PMID:15806540
- ITPA (inosine triphosphatase): IAGP PMID:18685564
- CYP3A5 (cytochrome P450 family 3 subfamily A member 5): susceptibility, IAGP PMID:19332043
- TP53 (tumor protein p53): susceptibility, IAGP PMID:21706156
- GSTP1 (glutathione S-transferase pi 1): susceptibility, IAGP PMID:25008867

Disease: Chemotherapy-Induced Febrile Neutropenia
FEVER accompanied by a significant reduction in NEUTROPHIL count associated with CHEMOTHERAPY.
Identifier: DOID:9003020
Synonyms: Chemotherapy-Induced Febrile Neutropenias; Drug Induced Febrile Neutropenia; Drug-Induced Febrile Neutropenias
Parent terms: is a Drug-induced Neutropenia; is a Febrile Neutropenia
